# mutation frequency: increased (bleomycin)

Organism: Saccharomyces cerevisiae S288C
Source: Saccharomyces Genome Database phenotype annotations

Genes whose perturbation gives this phenotype (2):
- MLH1 (mismatch repair ATPase MLH1): null, heterozygous diploid, 56-fold higher bleomycin-induced Lys+ reversion frequency (lys2::InsE-A14) in the heterozygous null  PMID:10082584
- RTS1 (protein phosphatase 2A regulatory subunit RTS1): null, classical genetics, bleomycin-induced mutation frequency, assayed by acquisition of canavanine resistance, increased 11- PMID:31781172

Parent terms: is a mutation frequency: increased
